# PMC9441936-Table 1.docx-0-CSF1R CSF1R

Organism: Homo sapiens
Source: Enrichr library Rummagene kinases
Set type: gene sets mined from supplementary tables of open-access papers
Resource: https://rummagene.com/

Genes (40):
DICER1 CSF3R GID4 TNFAIP3 DNMT1 PPM1D NCOR1 SYK PRKD1 TGFBR2 NAT2 CYLD GNA13 GNA11 CUL3 PRDM1 CTCF TGFBR1 CYSLTR2 PPP6C TMPRSS2 DNAJB1 NAT1 CTNNA1 CXCR4
RUNX1T1 GLI1 MYOD1 IGF1R TMEM127 DAXX CTLA4 ERG IGF1 GATA6 GATA4 ERRFI1 NCOA3 SOX17 DIS3

Study: PMC9441936
